Organism: Homo sapiens
Source: Harmonizome dataset HPO Gene-Disease Associations
Set type: phenotype
Association: gene-phenotype associations by mapping disease genes to disease phenotypes
Measurement: association by data aggregation

Genes (7):
PLN, SCN5A, DES, SGCD, ABCC9, TMPO, CSRP3

Gene set: reduced systolic function
Link: http://compbio.charite.de/hpoweb/showterm?id=HP:0006673
